# abnormal respiratory mechanics

Organism: Mus musculus
Source: Mouse Genome Informatics, Mammalian Phenotype annotations of single-gene genotypes

anomaly in the action of the lungs, diaphragm, ribs and chest wall during respiration

Genes whose perturbation gives this phenotype (12):
- Hmgn5 (high-mobility group nucleosome binding domain 5): Hmgn5<tm1.2Mbus>/Hmgn5<tm1.2Mbus> PMID:23620591; Hmgn5<tm1.2Mbus>/Y PMID:23620591
- Kl (klotho): Kl<kl>/Kl<kl> PMID:10615062
- Lepr (leptin receptor): Lepr<db>/Lepr<db> PMID:16373670
- Wwtr1 (WW domain containing transcription regulator 1): Wwtr1<tm1Hku>/Wwtr1<tm1Hku> PMID:19498055
- Fgf18 (fibroblast growth factor 18): Fgf18<tm1Dor>/Fgf18<tm1Dor> PMID:11937493
- Cav1 (caveolin 1, caveolae protein): Cav1<tm1Mls>/Cav1<tm1Mls> PMID:18849439
- Irx1 (Iroquois homeobox 1): Irx1<tm1(KOMP)Vlcg>/Irx1<tm1(KOMP)Vlcg> PMID:28746823
- Adora1 (adenosine A1 receptor): Adora1<tm1Bbf>/Adora1<tm1Bbf> PMID:11470917
- Cby1 (chibby family member 1, beta catenin antagonist): Cby1<tm1Ktkm>/Cby1<tm1Ktkm> PMID:21049041
- Prx (periaxin): Prx<tm1Brp>/Prx<tm1Brp> PMID:10839370
- Bloc1s6 (biogenesis of lysosomal organelles complex-1, subunit 6, pallidin): Bloc1s6<pa>/Bloc1s6<pa> PMID:12009785
- Tnfrsf1a (tumor necrosis factor receptor superfamily, member 1a): Tnfrsf1a<tm1Imx>/Tnfrsf1a<tm1Imx> PMID:17435079

Further genes annotated to more specific terms (123):
- Abcg8 (ATP binding cassette subfamily G member 8)
- Ache (acetylcholinesterase)
- Ada (adenosine deaminase)
- Adamts7 (ADAM metallopeptidase with thrombospondin type 1 motif 7)
- Adipoq (adiponectin, C1Q and collagen domain containing)
- Aldoc (aldolase C, fructose-bisphosphate)
- Anxa1 (annexin A1)
- Ap4e1 (adaptor-related protein complex AP-4, epsilon 1)
- Apbb1ip (amyloid beta precursor protein binding family B member 1 interacting protein)
- Apoe (apolipoprotein E)
- Aqp5 (aquaporin 5)
- Arap1 (ArfGAP with RhoGAP domain, ankyrin repeat and PH domain 1)
- Atp7a (ATPase, copper transporting, alpha polypeptide)
- Btbd7 (BTB domain containing 7)
- Casp4 (caspase 4, apoptosis-related cysteine peptidase)
- Catsper3 (cation channel, sperm associated 3)
- Ccr4 (C-C motif chemokine receptor 4)
- Cdh26 (cadherin-like 26)
- Ces1c (carboxylesterase 1C)
- Cftr (CF transmembrane conductance regulator)
- Chfr (checkpoint with forkhead and ring finger domains)
- Chrnb2 (cholinergic receptor nicotinic beta 2 subunit)
- Clca1 (chloride channel accessory 1)
- Clock (clock circadian regulator)
- Cpeb2 (cytoplasmic polyadenylation element binding protein 2)
- Dcaf15 (DDB1 and CUL4 associated factor 15)
- Dcaf8 (DDB1 and CUL4 associated factor 8)
- Ddi2 (DNA-damage inducible protein 2)
- Dhcr7 (7-dehydrocholesterol reductase)
- Drd2 (dopamine receptor D2)
- Dtx4 (deltex 4, E3 ubiquitin ligase)
- Dusp13b (dual specificity phosphatase 13B)
- Edn2 (endothelin 2)
- Ednra (endothelin receptor type A)
- Egln1 (egl-9 family hypoxia-inducible factor 1)
- Enpp1 (ectonucleotide pyrophosphatase/phosphodiesterase 1)
- Epo (erythropoietin)
- Eps8l1 (EPS8 signaling adaptor L1)
- Fam167a (family with sequence similarity 167, member A)
- Fam219a (family with sequence similarity 219, member A)
- Fam221a (family with sequence similarity 221, member A)
- Fat3 (FAT atypical cadherin 3)
- Fbn1 (fibrillin 1)
- Fnip1 (folliculin interacting protein 1)
- Fras1 (Fraser extracellular matrix complex subunit 1)
- Fstl1 (follistatin-like 1)
- Fut8 (fucosyltransferase 8)
- Git2 (GIT ArfGAP 2)
- Gpank1 (G patch domain and ankyrin repeats 1)
- Gpr4 (G protein-coupled receptor 4)
- Gpsm1 (G-protein signalling modulator 1 (AGS3-like, C. elegans))
- Hbb-b1 (hemoglobin, beta adult major chain)
- Higd1c (HIG1 domain family, member 1C)
- Hycc1 (hyccin PI4KA lipid kinase complex subunit 1)
- Ighmbp2 (immunoglobulin mu DNA binding protein 2)
- Il13 (interleukin 13)
- Ism1 (isthmin 1, angiogenesis inhibitor)
- Itgb6 (integrin beta 6)
- Kcnj3 (potassium inwardly-rectifying channel, subfamily J, member 3)
- Klk4 (kallikrein related-peptidase 4 (prostase, enamel matrix, prostate))
- Lamc2 (laminin, gamma 2)
- Lamp3 (lysosomal-associated membrane protein 3)
- Lpar2 (lysophosphatidic acid receptor 2)
- Lta (lymphotoxin A)
- Ltbp4 (latent transforming growth factor beta binding protein 4)
- Ltn1 (listerin E3 ubiquitin protein ligase 1)
- Marchf6 (membrane associated ring-CH-type finger 6)
- Marchf8 (membrane associated ring-CH-type finger 8)
- Mfap4 (microfibrillar-associated protein 4)
- Mir34a (microRNA 34a)
- Mpl (Mpl proto-oncogene, thrombopoietin receptor)
- Muc5b (mucin 5, subtype B, tracheobronchial)
- Myh11 (myosin, heavy polypeptide 11, smooth muscle)
- Nadsyn1 (NAD synthetase 1)
- Ndn (necdin, MAGE family member)
- Ndufs4 (NADH:ubiquinone oxidoreductase core subunit S4)
- Nipal3 (NIPA-like domain containing 3)
- Nmral1 (NmrA-like family domain containing 1)
- Nos1 (nitric oxide synthase 1, neuronal)
- Npas3 (neuronal PAS domain protein 3)
- Npsr1 (neuropeptide S receptor 1)
- P2rx2 (purinergic receptor P2X, ligand-gated ion channel, 2)
- P2ry14 (purinergic receptor P2Y, G-protein coupled, 14)
- Pald1 (phosphatase domain containing, paladin 1)
- Parp12 (poly (ADP-ribose) polymerase family, member 12)
- Pask (PAS domain containing serine/threonine kinase)
- Pbx3 (pre B cell leukemia homeobox 3)
- Pfn4 (profilin family, member 4)
- Phox2a (paired-like homeobox 2a)
- Phox2b (paired-like homeobox 2b)
- Phpt1 (phosphohistidine phosphatase 1)
- Pkdcc (protein kinase domain containing, cytoplasmic)
- Pla2g4a (phospholipase A2, group IVA (cytosolic, calcium-dependent))
- Plcb2 (phospholipase C, beta 2)
- Pnck (pregnancy upregulated non-ubiquitously expressed CaM kinase)
- Prdm8 (PR domain containing 8)
- Prkab1 (protein kinase, AMP-activated, beta 1 non-catalytic subunit)
- Rab38 (RAB38, member RAS oncogene family)
- Rora (RAR-related orphan receptor alpha)
- Selenon (selenoprotein N)
- Semg1 (semenogelin 1)
- Serpina1
- Serpinb9 (serine (or cysteine) peptidase inhibitor, clade B, member 9)
- Setd7 (SET domain containing (lysine methyltransferase) 7)
- Sftpa1 (surfactant associated protein A1)
- Sftpb (surfactant associated protein B)
- Sftpc (surfactant associated protein C)
- Slc13a3 (solute carrier family 13 (sodium-dependent dicarboxylate transporter), member 3)
- Slc5a3 (solute carrier family 5 (inositol transporters), member 3)
- Smpd3 (sphingomyelin phosphodiesterase 3, neutral)
- Sox14 (SRY (sex determining region Y)-box 14)
- Spata6 (spermatogenesis associated 6)
- Syt17 (synaptotagmin XVII)
- Taar6 (trace amine-associated receptor 6)
- Tbxa2r (thromboxane A2 receptor)
- Thpo (thrombopoietin)
- Tlr4 (toll-like receptor 4)
- Tnfrsf1b (tumor necrosis factor receptor superfamily, member 1b)
- Tpsg1 (tryptase gamma 1)
- Traj18 (T cell receptor alpha joining 18)
- Trappc2 (trafficking protein particle complex 2)
- Zim1 (zinc finger, imprinted 1)
- Zscan10 (zinc finger and SCAN domain containing 10)

Identifier: MP:0002314
Parent terms: is a abnormal respiration
Child terms with annotated genes: bronchoconstriction (1); aspiration (1); abnormal total lung capacity (10); abnormal airway resistance (41); abnormal lung compliance (43); abnormal pulmonary ventilation (53)
